Organism: Schizosaccharomyces pombe
Source: PomBase single-locus phenotype annotations

Genes whose perturbation gives this phenotype (1):
- apt1 (adenine phosphoribosyltransferase): dap1- (unknown, Not assayed or wild type, Substance quantification) PMID:14008

Phenotype: decreased adenine import
A cellular process phenotype observed in the vegetative growth phase of the life cycle in which the import of adenine into the cell occurs to a lower extent than normal.
Identifier: FYPO:0001808
Synonyms: decreased adenine import across plasma membrane; decreased adenine import during vegetative growth; decreased adenine import into cell; decreased adenine uptake; reduced adenine import
Parent terms: is a abnormal adenine import
